Bacterial 30S ribosomal RNA (Bact 30S rRNA)
Therapeutic Target Database, successful target



Drugs by highest clinical status
Approved: Tobramycin (modulator); Omadacycline (inhibitor); Nitrofurazone (inhibitor); Gentamicin (modulator); Doxycycline (modulator); Sarecycline  (inhibitor); TP-434 (inhibitor)
Phase 1: ME1100 (inhibitor); TP-6076; TP-271; TP 6076
Discontinued in Phase 1: Wetimicin (inhibitor)
Terminated: DACTIMICIN (inhibitor)
